promazine
Homo sapiens, DSigDB

Evidence: text mining of abstracts

Genes named with it (1):
- TNFRSF13C (TNF receptor superfamily member 13C): PMID 20434106, 21983455, 22044918, 20305604, 23385039
